Organism: Homo sapiens
Source: ChEA3 tissue library, endocrine glands
Content: genes co-expressed with the factor in samples of this tissue

Co-expressed genes (300):
PPP1R2 C16orf82 PRSS51 CTD-2547E10.6 MRPL35P3 RNY4P13 ANKRD62P1 CXorf51B BP-2171C21.2 PPP1R2B RP11-794P6.2 ADAM7 BMS1P3 RP11-382B18.5 RP5-937E21.8 RP11-402G3.3 DDN RP11-403I13.4 RPSAP41 RP11-303G3.6 AC096579.13 NBPF5P ENPP7P4 SLC25A24P1 RP1-172N19.1
CCDC179 DEFB109A ZNF705EP RP11-322N21.2 RP11-23J9.6 XXBAC-BPG32J3.20 DEFB109D TUBA3C UGT2B17 ZNF705A HSFY2 RP11-495P10.10 CALML3 MIPEPP3 TRBV27 RP11-84A14.6 DEFB109B XX-FW81066F1.2 RP11-369J21.13 CAPN3 RP11-402G3.5 SAA2-SAA4 TP53TG3 FAM236A BMS1P21
GUCY2C HCG27 RP11-249L12.1 CST13P RP3-465N24.5 TDH RP11-343C2.7 PARP4P3 CD99P1 H3-4 RNASE11 CATSPERZ TRGV2 RP11-96L14.8 BMS1P4 RP5-905H7.10 TEX21P CDR1 ACOT6 PPP1R2P1 ADAM5 ENPP7P3 AC098826.5 PGBD4P3 RP11-73B2.6
CTD-2313N18.7 RPS21P4 ENPP7P1 RNF2P1 TSSK1B RP11-645C24.4 RP11-903H12.5 RP11-266K4.1 OR2C3 HAPSTR1 CYP4F25P IFNG MCHR2 PPP1R2P2 PFN1P6 RP11-141C7.2 RP11-104H15.12 PRB3 AC005779.2 CLDN34 AC092835.2 CTD-2285G11.1 IFITM4P RP11-262H14.11 SYNM
RPL23AP1 AC010547.9 MMP12 RP11-23J9.7 LY6L TEX12 MT1X RP11-368M16.7 CH17-472G23.1 SCAMP1 GREP1 RP11-551L14.8 SPINK7 RP11-55J15.2 RP11-508N22.9 RP11-403F21.4 KIZ ULK4P1 RP11-295P9.13 RP11-322E11.6 OFD1P6Y RP11-146B14.1 ALX3 TRPC5OS ATXN3L
RP11-206L10.8 RP11-204M4.2 RP11-141C7.5 ZCCHC18 CDIPTOSP OR6E1P OR10R2 DCAF8L2 RPSAP65 AC007875.2 RP11-451G4.2 OR10R3P RP11-213G2.1 GS1-259H13.13 TRGV3 AC090958.5 C1QTNF9 ANTXRL ALG1L2 RP11-746M1.2 CFAP99 ACSM5P1 IL21 MBL1P MED28P7
STAC3 RP11-123K3.4 MICE TUBA3D ANKRD18DP KLRA1P ZNF512 CLEC12B RP11-131M6.1 LA16C-306E5.2 PFN1P4 COCH ANTXRLP1 SMURF2P1 BMS1P7 PARGP1 NBPF4 IGHE AC009120.3 LDC1P ATE1OSP RBMY1A1 AL450992.6 ULK4P2 RP11-236F9.2
REP15 RP11-248C1.3 RP11-15B24.3 STRIP1 KIAA0040 DEFB131A RP11-702H23.2 TTC4P1 RP11-392E22.5 PDZK1P1 RBBP4P2 AC131097.4 PFN1P3 CTD-2666L21.1 RP11-27I1.4 TMEM202 ZNF518A H3P4 DNAJB8 MGAM2 IDI2 RP11-119D9.4 LMAN1L RP11-506K19.1 RP11-403P17.5
FXYD6-FXYD2 FRG2KP PRM2 RP11-1223D19.2 INHCAP CCPG1 CFAP47 AC007272.3 RP11-50E11.2 PCBP2 SPEM1 MAL2 VPS11 ADGRG3 PLGLB2 RP11-157L3.6 RP11-611O2.3 CTD-2134P3.2 TSSK2 AC213203.1 RP11-407P15.1 MRLN RNASE4 GRIP2 CASP8AP2
AC023908.1 SSPN RNASE2 LILRA3 DES TTC36 CMTM2 C5orf67 RP11-408E5.4 TMED11P HMGB1P35 OR7E101P GS1-600G8.4 PTCHD3P1 MT1DP CXorf49 CXorf49B RP11-100G15.10 RP11-77K12.5 AP005242.1 ATP8A2P1 BP-2189O9.2 RP4-777O23.3 RP11-553K23.2 XXBAC-BPG181B23.6
ST7 RP11-504P24.3 KCNJ10 RP11-815J4.6 KRT89P RP11-885B4.2 UCHL3 C1QTNF9B OR6F1 RP13-33H18.1 RP11-15H20.8 DPYS RPL23AP51 AC027682.1 VXN PRIM2 ANOS2P RP13-210D15.4 ADAD2 AC018804.6 SUGT1 NKAPP1 RP11-574E24.3 ZP3RP CCDC150P1
SEC22B RP11-106M3.2 IQCF5 LBX1 IGKJ2 GLUD1P2 POLDIP2 OR14A2 ADIPOQ AC243790.1 SORD2P CYP4A26P ANG FAM90A26 PRM1 RP11-605P22.1 CALHM6 PDXDC2P RP13-210D15.9 BOD1L2 SUGT1P3 ERLEC1P1 PFN1P10 OR7E12P RP11-419C5.2

Transcription factor: ZBTB32 (zinc finger and BTB domain containing 32)
